Organism: Mus musculus
Source: miEAA, NPInter precursor

microRNAs (23):
mmu-mir-455, mmu-mir-222, mmu-mir-494, mmu-mir-145a, mmu-mir-27b, mmu-mir-34a, mmu-mir-125b-1, mmu-mir-223, mmu-mir-208b, mmu-mir-224, mmu-mir-125a, mmu-mir-148b, mmu-mir-27a, mmu-mir-132, mmu-mir-150, mmu-mir-302a, mmu-mir-375, mmu-mir-29a, mmu-mir-212, mmu-mir-152, mmu-mir-122, mmu-mir-374b, mmu-mir-148a

microRNA set: Gm20417
